meiotic spindle absent from cell during meiosis II
Schizosaccharomyces pombe, PomBase single-locus phenotype annotations

A cell phenotype in which the cell does not contain a detectable meiotic spindle during the second meiotic nuclear division.

Identifier: FYPO:0003614
Synonyms: absent meiotic spindle during meiosis II; meiosis II spindle absent; meiotic spindle absent from cell during second meiotic nuclear division
Parent terms: is a meiotic spindle absent from cell during meiosis

Genes whose perturbation gives this phenotype (3):
- rec8 (meiotic cohesin complex kleisin subunit Rec8): rec8-RDRD (amino_acid_mutation, Not assayed or wild type, microscopy) PMID:14532136
- alp14 (microtubule polymerase alp14): alp14-26 (amino_acid_mutation, Knockdown, microscopy) PMID:34346498
- dis1 (TOG/XMAP215 microtubule plus end tracking polymerase Dis1): dis1delta (deletion, microscopy) PMID:34346498
